# PMC10313934-mmc3.xlsx-BILD MYC ONCOGENIC SIGNATURE-Symbol MYC

Organism: Homo sapiens
Source: Enrichr library Rummagene transcription factors
Set type: gene sets mined from supplementary tables of open-access papers
Resource: https://rummagene.com/

Genes (83):
- ABCC3 (ATP binding cassette subfamily C member 3)
- ABL2 (ABL proto-oncogene 2, non-receptor tyrosine kinase)
- ACSS2 (acyl-CoA synthetase short chain family member 2)
- ADAM8 (ADAM metallopeptidase domain 8)
- AHNAK (AHNAK nucleoprotein)
- AKAP12 (A-kinase anchoring protein 12)
- ALS2CL (ALS2 C-terminal like)
- ATP2B4 (ATPase plasma membrane Ca2+ transporting 4)
- BID (BH3 interacting domain death agonist)
- BMAL1 (basic helix-loop-helix ARNT like 1)
- BMAL2 (basic helix-loop-helix ARNT like 2)
- CCDC86 (coiled-coil domain containing 86)
- CCNG2 (cyclin G2)
- CDCA8 (cell division cycle associated 8)
- CFLAR (CASP8 and FADD like apoptosis regulator)
- COL5A1 (collagen type V alpha 1 chain)
- COL8A2 (collagen type VIII alpha 2 chain)
- CYTH2 (cytohesin 2)
- DAB2 (DAB adaptor protein 2)
- DGKA (diacylglycerol kinase alpha)
- DHRS1 (dehydrogenase/reductase 1)
- EEF2KMT (eukaryotic elongation factor 2 lysine methyltransferase)
- EMP1 (epithelial membrane protein 1)
- FAM168A (family with sequence similarity 168 member A)
- FAM86B1 (family with sequence similarity 86 member B1 (gene/pseudogene))
- FAM86B2 (family with sequence similarity 86 member B2)
- FARSA (phenylalanyl-tRNA synthetase subunit alpha)
- FCHSD1 (FCH and double SH3 domains 1)
- FGD6 (FYVE, RhoGEF and PH domain containing 6)
- GEMIN5 (gem nuclear organelle associated protein 5)
- GOLGA2 (golgin A2)
- GPRC5A (G protein-coupled receptor class C group 5 member A)
- HK2 (hexokinase 2)
- IMP4 (IMP U3 small nucleolar ribonucleoprotein 4)
- IPO4 (importin 4)
- IRF9 (interferon regulatory factor 9)
- KHNYN (KH and NYN domain containing)
- KICS2 (KICSTOR subunit 2)
- LSG1 (large 60S subunit nuclear export GTPase 1)
- LTBP2 (latent transforming growth factor beta binding protein 2)
- MKNK1 (MAPK interacting serine/threonine kinase 1)
- MYBBP1A (MYB binding protein 1a)
- NDE1 (nudE neurodevelopment protein 1)
- NFKB2 (nuclear factor kappa B subunit 2)
- NGFR (nerve growth factor receptor)
- NLRP1 (NLR family pyrin domain containing 1)
- NOLC1 (nucleolar and coiled-body phosphoprotein 1)
- NOP2 (NOP2 nucleolar protein)
- NRP1 (neuropilin 1)
- OSBP2 (oxysterol binding protein 2)
- PA2G4 (proliferation-associated 2G4)
- PAICS (phosphoribosylaminoimidazole carboxylase and phosphoribosylaminoimidazolesuccinocarboxamide synthase)
- PDLIM7 (PDZ and LIM domain 7)
- PDP1 (pyruvate dehydrogenase phosphatase catalytic subunit 1)
- PFKM (phosphofructokinase, muscle)
- PLAU (plasminogen activator, urokinase)
- PLD6 (phospholipase D family member 6)
- PLEC (plectin)
- PLEKHG2 (pleckstrin homology and RhoGEF domain containing G2)
- RNF213 (ring finger protein 213)
- RUNX1 (RUNX family transcription factor 1)
- SCFD2 (sec1 family domain containing 2)
- SESTD1 (SEC14 and spectrin domain containing 1)
- SLC19A1 (solute carrier family 19 member 1)
- SLC6A8 (solute carrier family 6 member 8)
- SMTN (smoothelin)
- SMURF1 (SMAD specific E3 ubiquitin protein ligase 1)
- SORD (sorbitol dehydrogenase)
- SPTAN1 (spectrin alpha, non-erythrocytic 1)
- TAF4B (TATA-box binding protein associated factor 4b)
- TCOF1 (treacle ribosome biogenesis factor 1)
- TGM1 (transglutaminase 1)
- TGM2 (transglutaminase 2)
- TNFAIP2 (TNF alpha induced protein 2)
- TRIOBP (TRIO and F-actin binding protein)
- TTLL12 (tubulin tyrosine ligase like 12)
- UBIAD1 (UbiA prenyltransferase domain containing 1)
- UTP20 (UTP20 small subunit processome component)
- UTP25 (UTP25 small subunit processome component)
- VAMP1 (vesicle associated membrane protein 1)
- WDR12 (WD repeat domain 12)
- WSB1 (WD repeat and SOCS box containing 1)
- XPO5 (exportin 5)

Study: PMC10313934
